Organism: Homo sapiens
Source: TransmiR v3, literature

Repressed microRNAs (2):
- hsa-let-7b: PMID 27525719
- hsa-mir-200c: PMID 25840984

Transcription factor: EHMT2 (euchromatic histone lysine methyltransferase 2)
